# endometrial adenocarcinoma

Organism: Mus musculus
Source: Alliance of Genome Resources disease annotations
Evidence codes: IEA electronic annotation

An endometrial carcinoma that derives from epithelial cells of glandular origin.

Associated genes (22):
- Arid1a (AT-rich interaction domain 1A): implicated via orthology, IEA based on ARID1A (Hsa)
- Ebag9 (estrogen receptor-binding fragment-associated gene 9): marker via orthology, IEA based on EBAG9 (Hsa)
- Mapk1 (mitogen-activated protein kinase 1): implicated via orthology, IEA based on MAPK1 (Hsa)
- Bet1l (Bet1 golgi vesicular membrane trafficking protein like): marker via orthology, IEA based on BET1L (Hsa)
- Tgfbr3 (transforming growth factor, beta receptor III): marker via orthology, IEA based on TGFBR3 (Hsa)
- Pik3r1 (phosphoinositide-3-kinase regulatory subunit 1): implicated via orthology, IEA based on PIK3R1 (Hsa)
- Foxo3 (forkhead box O3): marker via orthology, IEA based on FOXO3 (Hsa)
- Cd55b (CD55 molecule, decay accelerating factor for complement B): marker via orthology, IEA based on CD55 (Hsa)
- Gpx3 (glutathione peroxidase 3): marker via orthology, IEA based on Gpx3 (Rno)
- Mapk3 (mitogen-activated protein kinase 3): implicated via orthology, IEA based on MAPK3 (Hsa)
- Irf1 (interferon regulatory factor 1): implicated via orthology, IEA based on Irf1 (Rno)
- Rrm2 (ribonucleotide reductase M2): implicated via orthology, IEA based on Rrm2 (Rno)
- Axin2 (axin 2): implicated via orthology, IEA based on AXIN2 (Hsa)
- Angpt2 (angiopoietin 2): marker via orthology, IEA based on ANGPT2 (Hsa)
- Cd55 (CD55 molecule, decay accelerating factor for complement): marker via orthology, IEA based on CD55 (Hsa)
- Angpt1 (angiopoietin 1): marker via orthology, IEA based on ANGPT1 (Hsa)
- Pdcd10 (programmed cell death 10): marker via orthology, IEA based on PDCD10 (Hsa)
- Kras (Kras proto-oncogene, GTPase): implicated via orthology, IEA based on Kras (Rno)
- Jun (Jun proto-oncogene, AP-1 transcription factor subunit): marker via orthology, IEA based on JUN (Hsa)
- Trp53 (transformation related protein 53): marker via orthology, IEA based on TP53 (Hsa) | implicated via orthology, IEA based on TP53 (Hsa)
- Ptges (prostaglandin E synthase): marker via orthology, IEA based on PTGES (Hsa)
- Tsg101 (tumor susceptibility gene 101): implicated via orthology, IEA based on TSG101 (Hsa)

Further genes annotated to more specific terms (2):
Brca2, Pole

Identifier: DOID:2870
Synonyms: adenocarcinoma of endometrium; adenocarcinoma of the endometrium; adenocarcinoma of uterus; EEC; endometrial adenoacanthoma; endometrial endometrioid adenocarcinoma
Parent terms: is a adenocarcinoma; is a Endometrioid Carcinomas
Child terms with annotated genes: endometrial serous adenocarcinoma (2)
